Phenotype: abnormal renal/urinary system morphology
Species: Mus musculus
Database: Mouse Genome Informatics, Mammalian Phenotype annotations of single-gene genotypes
Description: any structural anomaly of any of the organs or tissues responsible for fluid volume regulation, regulating electrolytes, maintaining acid-base homeostasis, and elimination of water and water soluble waste products in an organism
Identifier: MP:0000516
Parent terms: is a renal/urinary system phenotype
Child terms with annotated genes: abnormal ureter morphology (97); abnormal urethra morphology (19); abnormal urinary bladder morphology (229); abnormal kidney morphology (1384); persistent cloaca (2); abnormal urothelium morphology (22); abnormal urinary system development (112); abnormal penis morphology (30); urolithiasis (27); increased urinary system tumor incidence (16); abnormal ureteropelvic junction morphology (4); abnormal ureterovesical junction morphology (5)
Further genes annotated only to more specific terms: 1534

Genes whose perturbation gives this phenotype (19):
- 4933425B07Rik (RIKEN cDNA 4933425B07 gene): 4933425B07Rik<Tn(pb-Act-RFP)1.1Zhu>/4933425B07Rik<Tn(pb-Act-RFP)1.1Zhu> PMID:33681192
- Agtr2 (angiotensin II receptor, type 2): Agtr2<tm1Tin>/Y PMID:10024874; Agtr2<tm1Tin>/Agtr2<tm1Tin> PMID:10024874
- Bmp4 (bone morphogenetic protein 4): Bmp4<tm2Blh>/Bmp4<+> PMID:10749566
- Cldn4 (claudin 4): Cldn4<tm1.1Yham>/Cldn4<tm1.1Yham> PMID:23284964
- Dact1 (dishevelled-binding antagonist of beta-catenin 1): Dact1<tm1Yegc>/Dact1<tm1Yegc> PMID:20145239
- Dh (dominant hemimelia): Dh/Dh PMID:14444358
- Dis3l2 (DIS3 like 3'-5' exoribonuclease 2): Dis3l2<em1Jtm>/Dis3l2<em1Jtm> PMID:29950491; Dis3l2<em3Jtm>/Dis3l2<em3Jtm> PMID:29950491
- Dmtf1 (cyclin D binding myb like transcription factor 1): Dmtf1<tm1Cjs>/Dmtf1<tm1Cjs> PMID:10898794
- Foxc1 (forkhead box C1): Foxc1<ch>/Foxc1<+> PMID:5500588
- Gata2 (GATA binding protein 2): Gata2<tm2(Gata2)Jeng>/Gata2<tm2(Gata2)Jeng> PMID:18233958
- Gata5 (GATA binding protein 5): Gata5<tm1Eem>/Gata5<tm1Eem> PMID:19889636
- Gt(ROSA)26Sor (gene trap ROSA 26, Philippe Soriano): Gt(ROSA)26Sor<tm3(tetO-EGFP,-RNAi:T)Bgh>/Gt(ROSA)26Sor PMID:22995555
- Hoxa13 (homeobox A13): Hoxa13<Hd>/Hoxa13<Hd> PMID:10569982
- Lifr (LIF receptor alpha): Lifr<tm1Imx>/Lifr<tm1Imx> PMID:28334964
- Lzts2 (leucine zipper, putative tumor suppressor 2): Lzts2<tm1.1Zsu>/Lzts2<tm1.1Zsu> PMID:21949185
- Scn9a (sodium channel, voltage-gated, type IX, alpha): Scn9a<tm1Dgen>/Scn9a<tm1Dgen> PMID:25188265
- Sgpl1 (sphingosine phosphate lyase 1): Sgpl1<tm1(SGPL1)Lex>/Sgpl1<tm1(SGPL1)Lex> PMID:19119317
- Tns2 (tensin 2): Tns2<nph>/Tns2<nph> PMID:2523501
- Zng1 (Zn regulated GTPase metalloprotein activator 1): Zng1<em1Skan>/Zng1<em1Skan> PMID:31862704; Zng1<em2Skan>/Zng1<em2Skan> PMID:31862704
